Set: Dorsal premammillary nucleus
Species: Mus musculus
Database: Enrichr library Allen Brain Atlas
Set type: genes expressed above or below the brain average in a brain structure
Resource: http://www.brain-map.org/

Up-regulated or higher (482):
A1bg, Aarsd1, Aatf, Abca13, Abca6, Abcc9, Accs, Acoxl, Acrv1, Actl7b, Adamts2, Adcyap1, Adgre5, Adi1, Adm, Afm, Agbl2, Aida, Aimp2, Akr1b10, Aldh2, Alppl2, Ankrd34a, Anks6, Ar,
Arg1, Arhgap27, Arhgap6, Arl10, Arpc1b, Asb4, Atf3, Atp2c2, AW554918, Bag2, Baiap2l1, Birc5, Brd8, Bsx, C10ORF128, C14ORF39, C16ORF52, C17ORF74, C1ORF106, C1ORF146, C1ORF85, C2, C20ORF141, C2ORF47, C2ORF49,
C2ORF57, C2ORF68, C3ORF14, C6ORF211, C9ORF40, Cabp4, Cacng1, Calcr, Calcrl, Calr3, Canx, Capn9, Caprin2, Carmil3, Cartpt, Cby3, Ccdc8, Ccl2, Ccl24, Ccl28, Ccn4, Ccnb1, Ccne2, Cd180, Cd81,
Cd86, Cdc42ep5, Cdhr2, Cdk18, Cdk20, Cenpo, Chaf1a, Chaf1b, Chrdl1, Chrm5, Chst7, Cish, Clcc1, Cldn7, Cln3, Clnk, Cmklr2, Cnga2, Cnn1, Col19a1, Col6a2, Col6a6, Cpa5, Crebzf, Crip3,
Crybg2, Cspp1, Cst11, Ctxn2, Cul7, Cpn1, Cyp26a1, CYP4F22, D2hgdh, Daxx, Ddc, Ddx3y, Ddx55, Degs2, Dennd4b, Dgkb, Dhx34, Dmwd, Dnajc16, Dnase2a, Dner, Dnhd1, Dock7, Dpep2, Dpysl5,
Dram1, DUSP13, Dusp19, E2f3, Ears2, Edem1, Egf, Eml6, Emp3, Enkur, Eno4, Eps8l1, Erg, Esr1, Etaa1, Exoc3l2, Exoc6, F3, F8, Fah, Fam178b, Fastkd5, Fbp2, Fbxo8, Fcer1g,
Fcrla, Fezf1, Fgf20, Fgf3, Fgf4, Fhl1, Fkbp6, Fosl2, Foxa1, Foxb1, Foxl1, Frat1, Fscn2, G6pc1, Gabrg1, Gabrp, Gabrq, Galns, Galnt13, Gask1a, Gata2, Gemin4, Ghrhr, Gjd4, Gnas,
Gnb2, Gnb3, Gpc4, Gpld1, Gpr101, Gpr156, Gpr171, Gpr174, Gpr22, Gpr35, Gpx3, Gpx7, Grap2, Grb7, Grem1, Grin2d, Grin3a, Grm1, Gsta3, Gtf3c2, Gucy2c, Gzmk, Hacd1, Hadh, Hand1,
Hdac11, Hdc, Hes7, Hhat, Hook3, Hoxa10, Hoxb6, Hoxd10, Hpx, Hrh4, Hsd3b7, Hyal1, Hyal3, Iah1, Ido1, Igfbpl1, Ikzf1, Il17f, Il1rapl1, Il20rb, Il24, Il6ra, Il7r, Impa2, Ints3,
Ipo9, Irf8, Irgq, Isl2, Itga10, Itih3, Itln1, Katna1, Kcne3, Kcnh8, Kdm4b, Kera, Kif18a, Kif18b, Klhl10, Kpna7, Krt14, Krtcap2, Lancl1, Lars2, Lepr, Lin28b, Lin9, Lmbr1l, LOC102723899,
Lox, Lrch1, Lztfl1, Mafk, Magel2, Maob, Mapk1ip1l, Ebf3, Marco, Masp2, Matn1, Mbd6, Mccc1, Mcfd2, Mctp1, Meox1, Mep1a, Mettl22, Miox, Mknk1, Mlc1, Mmp11, Mmp15, Mob3a, Mogat2,
Mpo, Mpzl2, Mrgpre, Msrb2, Mthfd2l, Mtx2, Muc13, Mybpc2, Myh7, Myl12b, Myoz1, Naga, Ndrg2, Nenf, Nfil3, Ngfr, Nhlh2, Nipal4, Nipsnap3a, Nkain2, Nkpd1, Nlrc4, Nlrx1, Noto, Nup155,
Nup210, Nupr1, Nxph1, Obi1, Or51i2, Or6s1, P2ry1, P2ry14, P3h1, Pacc1, Pam, Panx3, Pard6g, Parvg, Pcbd1, Pcdh17, Pcdhgc3, Pcdhgc4, Pcsk1n, Pctp, Pdilt, Peg3, Pfdn5, Pglyrp1, Pgm1,
Pgm3, Pgrmc1, Pigl, Pik3ip1, Pitx2, Pkp3, Pla1a, Pla2g10, Plaat1, Plac1, Pmch, Pold2, Polr1d, Postn, Ppm1m, Ppm1n, Prmt2, Prpsap2, Prss50, Psmg2, Rab23, Rassf6, Rbl1, Rbm11, Rbm6,
Rcan1, Rcn1, Recql5, Reg3g, Retn, Rfwd3, Rfx7, Ripk1, Ripply3, Rnase9, Rnf128, Rnf135, Rnf139, Rnf170, Rnf38, Rnf40, Rpl12, Rpl37, Rpl37a, Rpl3l, Rpp21, Rps23, Rps27l, Rps6kb2, Rras2, RSPH3,
Rwdd2a, Ryr3, S100a6, Scg2, Scn7a, Scrg1, Sdc2, Sell, Selp, Sema4a, Sema4g, Serping1, Sgcz, Sgsm1, Shisa2, Shq1, Siglecl1, Sla2, Slamf1, Slc12a4, Slc16a10, Slc17a2, Slc18a2, Slc31a1, Slc38a10,
Slc5a11, Slc5a12, Slc5a2, Slc6a6, Slc7a5, Slit2, Smad2, Smc5, Smpd2, Smtn, Smtnl2, Smurf1, Sncaip, Socs4, Sod1, Sox11, Spaca7, Spag11b, Ssr4, Stmn4, Surf4, Syce1, Synpo2l, Sytl4, Tac1,
Tac2, Taf4b, Tbc1d10c, Tbrg4, Tdrd7, Tex22, Tgfbr1, Thsd1, Tigd3, Timp2, Tm9sf4, Tmem145, Tmem168, Tmem184b, Tmem204, Tmem209, Tmem53, Tmem89, Tmem97, Tmprss11a, Tmprss11d, Tnfsf8, Top3a, Trim28, Trim56,
Tsc22d1, Ttll12, Tut1, Txnrd2, Tyrp1, Uck2, Ucp1, UGT1A4, Usp16, Usp21, Usp29, Utf1, Vpreb3, Vps18, Wdr55, Wdr6, Wee2, Wfdc1, Wif1, Yju2, Zcwpw1, Zdbf2, Zfp346, Zfp82, Zg16,
Zhx2, Zmym3, ZNF267, ZNF362, ZNF658, Znrd2

Down-regulated or lower (514):
A2ml1, Abcc10, Abcd2, Abhd6, Acad11, Ace2, Acox3, Acsm5, Actr8, Adamts16, Adck2, Adcy9, Adra1a, Aloxe3, Ampd1, Anapc11, Angptl6, Ankmy1, Ankrd12, Ankrd7, Ano7, Aoc2, Por, Arhgef5, Arid5b,
Arl13a, Asb11, Asb12, Asprv1, Atad3a, Atp2b2, Atp6v1e2, Atpaf1, Bag5, Bckdhb, Bcl2l15, Bdp1, Bicd1, Bmpr1b, Bola1, Brdt, C16ORF46, C17ORF99, C18ORF8, C1ORF131, C1ORF158, C2ORF43, C2ORF70, C3ORF20, C6ORF120,
C6ORF163, C7ORF43, C8ORF76, C9ORF114, Calhm4, Camk1d, Cbl, Ccdc60, Ccdc87, Ccdc88a, Ccdc91, Ccdc92, Ccna1, Ccne1, Cct5, CCT8L2, Cd209b, Cd28, Cd40lg, Cdan1, Cdk5, Cdk6, Cdk8, Cdkn2aip, Cenpc1,
Cep76, Cfap53, Chrng, Cip2a, Ckmt2, Clcnka, Cldn17, Cldn18, Clpp, Cndp2, Cnih4, Cnksr1, Coq3, Cplx1, Crebbp, Ctnna2, Cxcr3, CXORF65, CYP4A11, Dclk1, Dcun1d3, Ddhd2, Ddx28, Ddx46, Dek,
Depdc1b, Dhx37, Diaph1, Dlgap3, Dmxl1, Dnaaf10, Dpf3, Dph1, Dpp7, Dstyk, Dtna, Dusp23, Ehd1, Eid2, Eif5b, Emp2, Enpp6, Epn3, Etv1, Evi5, Exoc2, Extl2, Ezh2, Fabp2, Fam135a,
Fam149a, Fam185a, Fam3b, Fancd2, Far2, Fbrsl1, Fbxl15, Fbxw7, Fcamr, Fcmr, Fem1c, Fgd1, Fgfr2, Fhip2b, Fitm2, Flvcr2, Foxi2, Foxi3, Fpgt, Gadd45a, Gak, Galr3, Gcdh, Gcsh, Gde1,
Gdnf, Gemin8, Gins2, Glcci1, Glmn, Gna12, Gnat3, Golga1, Gopc, Gorab, Gp2, Gpatch1, Gpbar1, Gpbp1l1, Gpr135, Gpr160, Gpr180, Gstk1, Gtsf1l, Haao, Hagh, Has3, Hdx, Hes2, Hey2,
Hfe, Higd2a, Hkdc1, HLA-A, Hnrnpr, Hoxd3, Hpgds, Hps6, Hs3st3a1, Hspb3, Hspbap1, Hspd1, Hspe1, Hydin, Ibtk, Ier5l, Ifi204, Ift122, Ift70b, Igfbp2, Il13, Il18rap, Il1rapl2, Il4ra, Immt,
Ing1, Ints5, Ipo8, Irak3, Isg20l2, Itga5, Itpr2, Jak2, Jph1, Kcna1, Kcnj12, Kcnk6, Kctd18, Rbp2, Kdm5c, KIAA0586, KIAA1279, KIAA1522, KIAA2018, Kif11, Kif9, Klf13, Klhdc1, Klhl30, Klhl6,
Klk8, Klrg1, Kpna4, Krt12, Krt75, Laptm4b, Lbr, Letm1, Lgals2, Lgi1, Lin52, Lin7b, Lipn, Llgl1, Lmnb1, Lmtk2, Lpar3, Lrrn4, Lrrc59, Lrriq3, Ltb, Ly75, Lysmd1, Lzts1, Map3k13,
Mecr, Meis2, Mettl1, Mfrp, Mlx, Mmp24, Mob4, Mre11a, Mrpl17, Mrpl21, Mrpl3, Mrpl53, Mrps24, Mrps26, Ms4a1, Msc, Msh3, Mtg1, Muc5b, Myf5, Myo3a, Myo6, Mysm1, Naa30, Naa40,
Nat10, Naxd, Ncapd3, Nckipsd, Ndufb11, Ndufb6, Neb, Nedd1, Nek9, Neo1, Net1, Neu1, Nfkbid, Ngf, Ngrn, Nhlrc1, Nit1, Nmnat1, Nmrk2, Nol9, Nop10, Nox3, Npas3, Nploc4, Npm2,
Npm3, Nptx1, Nsl1, Nsmce3, Nt5m, Nudt19, Nup188, Nup62, Nup85, Oca2, Ogdhl, Oit3, Omd, Opa1, Or10j5, Or56a4, Or6k2, Ormdl2, Ostm1, Otos, Pacrg, Papln, Park7, Parp16, Pate2,
Pccb, Pcdhb11, Pcdhb6, Pdcd10, Pdcd2, Pdcd2l, Pdcd5, Pdhb, Pds5a, Pdss2, Pdzd7, Peds1, Pgp, Phip, Phospho1, Pigb, Pkp2, Plekhg4, Pms2, Pnpla5, Pofut1, Poldip2, Polg2, Polh, Poli,
Polr1e, Polrmt, Pon2, Pou1f1, Ppig, Ppil3, Ppm1l, Ppp1r37, Ppp2r5e, Ppp3cc, Ppp4r4, Prkag1, Prkd1, Prkd2, Pros1, Prrt3, Prss35, Prss46, Prss56, Psmd6, Psme2, Ptcd3, PTPN20B, Ptprm, Pus3,
Rab11fip2, Rab33b, Rad51c, Ralgps1, Rapgef1, Rassf3, Reg3a, Retreg3, Rhot2, Ribc1, Rimkla, Ripor1, Rnase6, Rnaseh2b, Rnf133, Rnf157, Rnf181, Rnf182, Rpf1, Rsl1d1, Rtp1, Sack1a, Sanbr, Saxo6, Sbsn,
Scamp2, Scfd1, Scrn3, Sec14l4, Sgcb, Sgpp2, Sgsh, Shisa6, Skp2, Slc17a7, Slc22a5, Slc25a16, Slc25a40, Slc25a47, Slc38a9, Slc39a4, Slc6a8, Slc7a4, Smarcal1, Smc1a, Snip1, Sntn, Spa17, Sparcl1, Spopl,
Spry3, Srgap2, Srm, St6galnac2, Stam, Star, Stard3, Stim2, Stk10, Rp2, Supv3l1, Sys1, Taf4, Taf5l, TAS2R4, Tatdn1, Tbc1d30, Tbc1d5, Tbxa2r, Tchhl1, Tent4a, Tfap2a, Them4, Timm44, Tlk1,
Tmed5, Tmem102, Tmem129, Tmem134, Tmem170, Tmem216, Tmem231, Tmem41a, Tmem63b, Tnnt2, Togaram1, Tppp2, Tprg1l, Trappc1, Trappc3, Trim35, Trim37, Trim65, Triobp, Trpa1, Trpm1, Trpv2, Tsen54, Ttc39b, Ttll4,
Tyw1, Ube2w, Ubxn4, Ucn, Ufm1, Upk1a, Uros, Usp26, Usp31, Usp44, Usp47, Vamp5, Virma, Vps8, Vwa3b, Vwc2l, Wdfy2, Wdr38, Wdr62, Wdr64, Wdr7, Wdr89, Wnk4, Ybx2, Yipf2,
Ykt6, Yrdc, Zbtb35, Zbtb6, Zfp128, Zfp329, Zfp385b, Zfp62, Zfp668, Zfp804a, ZNF688, ZNF707, Znhit2, Zswim4
